# Plagiocephaly

Organism: Homo sapiens
Source: DisGeNET, curated associations
Class: Congenital Abnormality

Associated genes (4):
- FGFR3 (fibroblast growth factor receptor 3): score 0.42; ORPHANET; 1 papers
- TCF12 (transcription factor 12): score 0.40; ORPHANET; 1 papers
- TWIST1 (twist family bHLH transcription factor 1): score 0.40; ORPHANET; 1 papers
- ZIC1 (Zic family zinc finger 1): score 0.40; ORPHANET; 1 papers

UMLS: C0265529
